# ACUUGUU

Organism: Sus scrofa
Source: miEAA, miRBase Seed family mature

microRNAs (1):
ssc-miR-9794-3p
